Cell type: Multiciliated cell, Lung
Species: Homo sapiens
Database: CellMarker 2.0
Cell Ontology: CL:0005012
Papers: In Vitro and In Vivo Development of the Human Airway at Single-Cell Resolution. Developmental cell 2020 (PMID 32109386)
Tissue: Lung
Condition: normal

Marker genes (1):
- AcTUB : experiment (PMID 32109386)
